# nuclear polyadenylation-dependent mRNA catabolic process

Organism: Macaca mulatta
Source: Gene Ontology annotations
Aspect: biological process
Evidence codes: IEA electronic annotation

The chemical reactions and pathways occurring in the nucleus and resulting in the breakdown of a messenger RNA (mRNA) molecule, initiated by the enzymatic addition of a sequence of adenylyl residues (polyadenylation) at the 3' end the target mRNA.

Genes annotated directly (1):
- PNPT1 (polyribonucleotide nucleotidyltransferase 1): involved in, IEA

Identifier: GO:0071042
Parent terms: is a polyadenylation-dependent mRNA catabolic process
